Cobalamin iModulon
Sulfolobus acidocaldarius DSM 639, iModulonDB, dataset modulome

Category: Vitamin B
Method: independent component analysis of an RNA expression compendium
Expression variance explained: 0.79%

Member genes:
- bluB (SACI_RS01220): 5,6-dimethylbenzimidazole synthase [Energy production and conversion]
- Saci_0301 (SACI_RS01470): DUF981 domain-containing protein [Function unknown]
- cbiF (SACI_RS01930): precorrin-4 C(11)-methyltransferase [Coenzyme transport and metabolism]
- cbiL (SACI_RS01935): cobalt-factor II C(20)-methyltransferase [Coenzyme transport and metabolism]
- cbiT (SACI_RS01940): precorrin-6Y C5,15-methyltransferase (decarboxylating) subunit CbiT [Coenzyme transport and metabolism]
- cbiD (SACI_RS01945): cobalt-precorrin-5B (C(1))-methyltransferase [Coenzyme transport and metabolism]
- cbiH (SACI_RS01950): precorrin-3B C(17)-methyltransferase [Coenzyme transport and metabolism]
- cbiC (SACI_RS01955): precorrin-8X methylmutase [Coenzyme transport and metabolism]
- SACI_RS11540: hypothetical protein [Function unknown]
- SACI_RS11800: hypothetical protein
- btuF_1 (SACI_RS05815): ABC transporter substrate-binding protein [Inorganic ion transport and metabolism]
- Saci_1221 (SACI_RS05820): iron ABC transporter permease [Inorganic ion transport and metabolism]
- btuD_7 (SACI_RS05825): ABC transporter ATP-binding protein [Amino acid transport and metabolism]
- SACI_RS11850: hypothetical protein [Function unknown]
- Saci_1788 (SACI_RS08550): hypothetical protein
- SACI_RS11940: hypothetical protein
- Saci_1913 (SACI_RS09215): hypothetical protein
- Saci_1936 (SACI_RS09340): hypothetical protein
- hoxN (SACI_RS09805): HoxN/HupN/NixA family nickel/cobalt transporter [Inorganic ion transport and metabolism]
- adh_2 (SACI_RS09945): NAD(P)-dependent alcohol dehydrogenase [Energy production and conversion]
- proP_2 (SACI_RS09950): MFS transporter [Inorganic ion transport and metabolism]
- nagAc (SACI_RS09955): aromatic ring-hydroxylating dioxygenase subunit alpha [Inorganic ion transport and metabolism]
- absAb (SACI_RS09960): aromatic ring dioxygenase subunit B [Secondary metabolites biosynthesis, transport, and catabolism]
- Saci_2065 (SACI_RS09985): hypothetical protein
